# Maternally Inherited Leigh Syndrome

Organism: Homo sapiens
Source: DisGeNET, all sources
Class: Disease or Syndrome

Score 0.3 or more (11):
MT-ATP6, MT-ND3, MT-ND1, MT-ND2, MT-ND4, MT-ND5, MT-ND6, MT-TK, MT-TL1, MT-TV, MT-TW

Score below 0.1, mostly text-mined (1):
- NPTX2 (neuronal pentraxin 2)

UMLS: C2931092
